Gluconeogenesis
Homo sapiens, Harmonizome dataset Reactome Pathways 2014

The formation of glucose from noncarbohydrate precursors, such as pyruvate, amino acids and glycerol. (Gene Ontology, GO_0006094)

Link: http://www.reactome.org/PathwayBrowser/#/R-HSA-70263
Set type: pathway

Genes (31):
MDH1, ALDOC, SLC25A1, PRKACA, SLC25A11, MDH2, ALDOB, FBP1, GOT2, GAPDH, GOT1, ENO3, ENO2, PFKFB1, TPI1, PCK1, ALDOA, FBP2, PRKACG, SLC25A10, PRKACB, PC, PGAM1, GPI, GAPDHS,
ENO1, SLC25A13, PGK1, PGAM2, PCK2, SLC25A12
